Organism: Caenorhabditis elegans
Source: Gene Ontology annotations
Aspect: biological process
Evidence codes: IDA direct assay; IMP mutant phenotype

Genes annotated directly (2):
- casy-1 (Calsyntenin C-terminal domain-containing protein;Secreted calsyntenin-1): involved in, IDA PMID:29529030
- mec-15 (F-box/WD repeat-containing protein mec-15): involved in, IMP PMID:23527112

Further genes annotated to more specific terms (2):
sam-4, syd-2

GO term: positive regulation of synaptic vesicle transport
Any process that activates or increases the frequency, rate or extent of synaptic vesicle transport.
Identifier: GO:1902805
Synonyms: up regulation of synaptic vesicle transport; up-regulation of synaptic vesicle transport; upregulation of synaptic vesicle transport
Parent terms: is a positive regulation of cellular process; is a positive regulation of transport; is a regulation of synaptic vesicle transport
Regulates: positively regulates synaptic vesicle transport
Child terms with annotated genes: positive regulation of anterograde synaptic vesicle transport (2)
